Disease: visceral heterotaxy 1
Species: Danio rerio
Database: Alliance of Genome Resources disease annotations
Description: A visceral heterotaxy that is characterized by randomization of the placement of visceral organs, including the heart, lungs, liver, spleen, and stomach and that has material basis in mutation in the ZIC3 gene on chromosome Xq26.
Identifier: DOID:0051016
Synonyms: congenital heart defects, multiple types, 1, X-Linked; dextrocardia with other cardiac malformations; Heterotaxy, Visceral, 1, X-Linked; Heterotaxy, Visceral, X-Linked; HTX1; laterality, X-linked
Parent terms: is a visceral heterotaxy; is a X-linked recessive disease; is a Congenital Heart Defects, X-Linked; is a Congenital Heart Defects, Multiple Types; is a dextrocardia
Evidence codes: IEA electronic annotation

Associated genes (1):
- zic3 (zic family member 3 heterotaxy 1 (odd-paired homolog, Drosophila)): implicated via orthology, IEA based on ZIC3 (Hsa)
